# Primary somatosensory area, barrel field, layer 1

Organism: Mus musculus
Source: Enrichr library Allen Brain Atlas
Set type: genes expressed above or below the brain average in a brain structure
Resource: http://www.brain-map.org/

Up-regulated or higher (301):
Abra, Acap1, Acer1, Acrv1, Adrb1, Agmat, Agxt, Amotl2, Angel1, Ano7, Ap1ar, Arfgap3, Arhgap9, Arpp19, Aspscr1, Atp6v0a4, B3gnt7, Banp, Bet1l, Bhlhe23, Bicdl2, Birc7, Bmp1, Boll, C10ORF32,
C11ORF52, C11ORF86, C14ORF79, C17ORF50, C17ORF58, C1ORF210, C4ORF19, C7ORF25, C9ORF40, Ca5a, Cables1, Capn5, Cav2, Ccdc86, Ccng2, Cd151, Cd207, Cd5, Cdca2, Cdca8, Cdh26, Celf5, Cfap184, Cfb, Chac2,
Cib1, Cibar1, Cip2a, Clca2, Clcnkb, Cldn14, CLEC18B, Clec4f, Creb3l4, Crispld1, Crppa, CTRB2, Ctu1, CXORF56, Cybrd1, Dact2, Ddx19a, Derl2, Dhrs9, Dlg5, Dlgap2, Dlgap3, Dmbt1, Dnajb13, Dpep3,
Dsn1, Dym, Edn2, Efna5, Efnb1, Egln1, Ehhadh, Eif4ebp1, Emx1, Eps8l3, Epsti1, Exoc8, Fam110d, Fam124a, Fam89a, Fbxl9, Fbxo46, Fcf1, Fibin, Fmo5, Fsd1l, Fsip2, Fuz, Galnt7, Gatad2b,
Gca, Gimap6, Gipc1, Gipr, Gpa33, Gpr135, Grxcr1, Gsc2, Gtf3c5, H2bc7, Habp2, Hacl2, Hbegf, Heatr5a, Hebp2, Hlx, Hoxb1, Hoxb3, Hpgds, Icam2, Id2, Igfbp6, Igfn1, Igsf5, Il13,
Il17ra, Il23a, Immp2l, Irf2, Katnal1, Kcp, Rbp2, Kif16b, Kif26a, Klf5, Klhdc1, Klhl4, Krt77, Krt82, Lat, Lclat1, Letm2, Lmtk2, Loxl1, Lrrc4, Lrrc8b, Lrwd1, Lsm6, Lta, Lyrm1,
Lzic, Macrod2, Mad2l2, Mageh1, Mcm4, Mllt3, Mpp4, Mrpl55, Msc, Mtbp, Myo1b, Myo3b, Nek6, Nfatc4, Nlrp3, Nme3, Nmrk2, Noc4l, Noxa1, Npepl1, Nras, Nudt5, Nudt6, Opn1sw, Or10s1,
OR11A1, Or52h1, Osbpl1a, Osgep, Osgin2, Padi4, Pah, Pak6, Pawr, Pck1, Pck2, Pcsk9, Pdcd1lg2, Pdcl3, Pde7a, Pde7b, Pde8b, Pdzrn3, Phf8, Pigc, Pla2g4b, Plekha4, Pnma3, Pparg, Ppwd1,
Prex1, Prr9, Psmb10, Psmb3, Psme3ip1, Ptk2, Ptx3, Qpct, Qtman, Rab17, Rab6a, Ranbp6, Rassf3, Rbm10, Rbm39, Rdm1, Rgs14, Rilpl2, Rnaseh1, Rnf146, Sec22a, Septin8, Serpinb11, Sesn2, Sgsh,
Sgsm3, Sh3pxd2a, Shc2, Shisa2, Sinhcaf, Slamf6, Slc10a2, Slc13a1, Slc16a7, Slc19a3, Slc39a1, Slc46a3, Slc4a11, Slitrk5, Smad3, Smox, Smtnl1, Snx9, Ssr4, Stard3, Stard8, Stat4, Synpo2l, Taf13, TAS2R41,
Tbc1d7, Tbl1xr1, Tbp, Tdg, Tent5b, Tes, Tg, Tgm4, Thap1, Thbs4, Timm17b, Tlcd3a, Tle6, Tmbim4, Tmed6, Tmem120b, Tnfrsf13c, Tnn, Tram1l1, Trpm8, Trpv2, Tspan15, Ttc22, Txndc12, Tyrp1,
U2af2, Ube2g2, Uevld, Upb1, Upk1b, Upp1, Urb1, Usp43, Usp44, Utp25, Vangl1, Vasn, Vnn1, Blm, Vrk1, Wnt10a, Yipf2, Zbtb45, Zdhhc8, Zfp277, Zfp407, Zfp830, Zfp92, Zic4, ZNF280B,
ZNF606

Down-regulated or lower (300):
Tulp1, Tpd52l1, Prnp, Atn1, Lhx9, Mbp, Col16a1, CTSV, Etnk1, Atp1a4, AW554918, Nfasc, Mybbp1a, Dgcr8, C12ORF50, Gapdh, Npc1, Zfp219, Ppp6r1, Cntfr, Rpl4, Scn11a, Cds2, Ndufb7, Gpr37l1,
Oxct1, Bsg, Acsf3, Sdha, Tapbp, Rgs5, Atp2b3, Ankrd10, Dcaf11, Galnt17, Lfng, Rpsa, Bicra, Arhgef17, Gch1, Pwwp3a, Gprc5b, Mobp, Ttc1, Tnfaip6, Becn1, Btnl9, Ndufv3, Snrpn, Mybl1,
Dclk2, Tmod1, Scrib, Hoxa5, Banf1, Rps24, Cyth1, Gstp1, Med28, Celf4, Nae1, Tnfrsf21, Dpysl3, Hdlbp, Helb, Fasn, Cd200, Gys2, Sap130, Sema6d, Rcn2, Ryr3, Chchd2, Arhgef1, Ocln,
Vps50, Dcaf12l2, Dnajc18, Eef1a2, Pacs2, Usp9x, Vdac1, Rnd3, Aldh1l1, Habp4, Cpe, Idh3g, Des, Psmb11, Elof1, Rad21, C6ORF136, Actg2, Entpd2, Atxn7, Scoc, Qki, Atp6v0b, Dlgap4, Grina,
Ech1, Dnajc11, Klc1, Wbp1, Atp2a2, Arhgap21, mt-Nd3, Mapk3, Sbno2, Lsm14a, Oaz1, Prkn, Tspan2, Mag, Wbp2, Snurf, Cd81, Btf3l4, Atp13a5, Atp6ap2, Scg3, Rpl15, Mrps7, Foxa2, Spock2,
Igfbp7, Tbc1d9b, Gabarapl1, Arrdc3, Picalm, Slc25a27, Sf3a1, Got2, Ghitm, Fam114a2, Drg1, Tecr, Naca, Gpr137, Macrod1, Rbm4, Polr2m, Stx16, Sec11c, Rap1gap, Acsl6, Phlda1, Tnrc6a, Barhl2, Obi1,
Psma6, Rps27a, Tpst1, Wdfy3, Pgm1, Arpc4, Ngdn, Slco3a1, Hdac2, C20ORF194, Ryr2, Trpm2, Fsd1, Dgat1, Myh11, Ubn2, Pdgfrb, Psmb5, Pttg1, Atxn2l, Mrfap1, Ncs1, Tradd, Ndufa6, Lrp11,
Actr10, Naa15, Apoe, Krt26, Smyd2, Ube2l3, Rpl23, Fastkd1, Hdgf, Canx, Dcaf10, Tsr2, Aldh3b1, Chd6, Tspan7, Slc9a1, Tmem163, Bex1, Aldoa, Ubxn1, Kifc2, Zscan22, Tsga10, Fkbp9, Ube3a,
Selenop, Brd8, Stoml2, Actr2, Rab13, Tmbim1, Gabarap, Cenpf, Nrg2, Wsb1, Olig1, Crtc3, Kcnn3, Ccdc6, Rsbn1l, Cyfip2, Scamp5, Ctsd, Rnf34, Rnf14, Caps2, Vps35, Col4a3, Slc35b4, Klhdc2,
Cdk18, Rab3a, Tuba1a, Slc25a3, Cope, Chd4, Arrb1, Rps28, Snap47, Rab14, Mettl21a, Serinc3, Flywch1, Nrsn2, Slfn5, Tpt1, Keap1, Limk2, Mbnl2, Phgdh, Sesn3, Hs6st2, Tubb2b, Arl6ip1, Leng8,
Cdh24, Puf60, Sec61g, C15ORF41, Rpl7a, Ndufb10, Mtss2, Clstn3, Prkar1a, Inpp5b, Scnm1, Pcyt2, Exosc5, Tcf25, Ndrg2, Morf4l2, Eno2, Pfdn2, Ola1, Mapre3, Map4k4, Tmod3, Dctn2, Arhgap36, Chchd10,
Tubb3, Atp1b3, Mical3, Aamp, Sucla2, Apbb1, Wnt8a, Stx7, Espl1, Slc38a1, Ip6k2, Cdc50a, Abcd3, Hdac3, Plekhb2, Hexim1, Ube2j1, Kbtbd11, Jun, Pnrc1, Pgf, Brms1l, Hdac6, Plod1, TUBA3E
